Disease: Bardet-Biedl syndrome 6
Species: Rattus norvegicus
Database: Rat Genome Database disease ontology annotations
Description: A Bardet-Biedl syndrome that has material basis in homozygous or compound heterozygous mutation in the MKKS gene on chromosome 20p12.
Identifier: DOID:0110128
Synonyms: BBS6
Parent terms: is a Bardet-Biedl syndrome
Child terms with annotated genes: Bardet-Biedl Syndrome 2/6, Digenic (2)
Evidence codes: ISO sequence orthology; ISS sequence or structural similarity

Genes annotated directly (1):
- Mkks (MKKS centrosomal shuttling protein): ISO from CTD; ISO from OMIM; ISO from ClinVar PMID:10802661; 1 more

Further genes annotated to more specific terms (1):
- Bbs2 (Bardet-Biedl syndrome 2)
